# Congenital insensitivity to pain syndrome, Marsili type

Organism: Homo sapiens
Source: Orphanet rare diseases and associated genes

Associated genes (1):
- ZFHX2 (zinc finger homeobox 2): disease-causing germline mutation(s), PMID:29253101

Identifier: ORPHA:653728
Parent terms: is a Autosomal dominant hereditary sensory and autonomic neuropathy; is a Autosomal recessive hereditary sensory and autonomic neuropathy
